Set: Flagellate
Species: Homo sapiens
Database: Enrichr library Jensen TISSUES
Set type: genes or proteins expressed in a tissue or cell type
Resource: http://tissues.jensenlab.org/

Genes (14):
- 18S
- 28S
- 5S
- B9D2 (B9 domain containing 2)
- CALM1 (calmodulin 1)
- CALM2 (calmodulin 2)
- CALM3 (calmodulin 3)
- CC2D2A (coiled-coil and C2 domain containing 2A)
- DNAH10 (dynein axonemal heavy chain 10)
- GAPDH (glyceraldehyde-3-phosphate dehydrogenase)
- MAST4 (microtubule associated serine/threonine kinase family member 4)
- NLRC4 (NLR family CARD domain containing 4)
- PYURF (PIGY upstream open reading frame)
- SASS6 (SAS-6 centriolar assembly protein)
